Organism: Bos taurus
Source: Gene Ontology annotations
Aspect: molecular function
Evidence codes: IBA biological aspect of ancestor; IEA electronic annotation

Genes annotated directly (3):
- GRIK3: enables, IEA
- GRIK4: enables, IBA
- GRIK5: enables, IEA

GO term: kainate selective glutamate receptor activity
An ionotropic glutamate receptor activity that exhibits fast gating by glutamate, acts by opening a cation channel permeable to sodium and potassium, and for which kainate is an agonist.
Identifier: GO:0015277
Parent terms: is a glutamate-gated receptor activity; is a potassium channel activity; is a ligand-gated sodium channel activity
